# NCIH1792_LUNG

Organism: Homo sapiens
Source: Harmonizome dataset CCLE Cell Line Proteomics
Set type: cell line
Association: gene-cell line associations by differential expression of genes across cell lines
Measurement: protein expression by mass spectrometry

Lung Adenocarcinoma cell line (Cancer Cell Line Encyclopedia)

Genes (313):
CD99, YIPF6, POLL, CRYBG3, ABT1, AHNAK, COX7A2, GALT, DGKE, ZDHHC8, FAM171A2, FGGY, RMC1, ZBTB17, CSN1S1, TLE5, FLT4, TUBA1C, TTC28, LMO7, MAST4, CIZ1, TCP11L1, CEP295, LSM14B,
PSME1, TSC22D3, AMZ2, ASH2L, CDK5, RTF1, PIP5K1C, KLF5, APLP2, HLA-F, COA3, TUBG2, HS1BP3, RAB3IP, OGFOD3, RPL28, TXNDC5, CCDC150, METTL26, TNRC6C, BLOC1S4, CDC25B, LRIG2, OSBPL5, TOP2A,
SRP72, UBE2T, C1orf122, RIPK1, PDE8A, ESPN, LRATD2, DDX60, HNRNPD, SPDL1, NME7, STK35, RPL10A, MVP, PCBP2, TSPAN8, SNX16, RABL3, COG3, DARS1, MRTFB, DCTPP1, ACP1, RHBDD1, TFDP1,
PRPSAP2, FADS3, AIF1L, SRP68, MRPL28, TUBB1, VAMP7, MAP1LC3A, CARHSP1, AIMP2, MRPL9, PKNOX1, TENM3, ARHGAP15, BUB3, PDXDC1, PUDP, KIFC3, JMJD6, NFE2L2, PPCS, VIRMA, GALNT14, MAGOHB, EIF1AD,
DOP1B, HK2, YAE1, TCEAL4, SDCCAG8, STX16, TMEM120A, KIAA1143, STAT5A, KRT35, RASSF5, ZHX3, AP4B1, RMDN2, TRMT112, EIF2S3, CLTB, SSNA1, CTDSPL, LSR, H2AC18, TIMM10B, PLEKHB2, CAND2, OARD1,
COXFA4L3, CORO6, MAGEC1, TCF20, SACK1D, RPAP1, EXOSC9, CDC50B, PYM1, ATP5PF, ACTR10, ZMIZ1, RAD51AP1, TXNRD3, HLA-B, EYA3, SERPINB3, DAPK1, RTN2, SLIT2, PNN, SCAF11, XRCC4, DYNC2I2, MRPL39,
CDK7, THOC2, MRPS15, CASP10, GFUS, GAS2L1, SOX2, SYNJ1, CEP164, PGM3, JPH2, USP54, RLIM, NR3C1, SETD1A, RAD9A, SLC25A46, SIK2, NRGN, PPP1R35, SMARCA1, TXNL1, DCP2, DUSP22, SYNCRIP,
DYNLL1, NACA4P, BCAR3, SS18L2, RECQL, EIF3C, EDC4, TBC1D24, CTNND2, IDH3B, EHHADH, SNX6, OSBP2, PNMA2, RPS16, TPRN, SHPRH, DDB1, CDR2L, TIGAR, CORO7, ACOX1, NDRG1, POC5, TRAFD1,
PWP1, CASKIN2, HMGN1, SKP1, EIF3J, SCN11A, CDC34, CAMK2B, UGT8, BICRAL, CFAP418, PRPF4, NBR1, PIMREG, SMG9, UBTF, CORO1A, FHIT, MAP7D2, BCL9L, MARCHF7, ENOSF1, LRCH4, CENPT, BNIP3L,
NDUFS3, TRAF2, STK11IP, CPOX, SPC25, ZBED1, RO60, RPS11, SERPINB1, PRRC2A, MRPL45, TANK, TIA1, NT5C3A, IVNS1ABP, TRAPPC4, ATG5, ATP1A1, FBXW9, GSTK1, RASAL2, PBX1, MAPK14, MAP2K7, SEPTIN6,
RPSA, BHLHE40, HAUS8, AMOTL1, GNL3L, RUVBL1, BRD8, RAF1, ATP11B, BOP1, TMEM231, SNAPC4, FNBP1L, TTC9, CEP44, DCAF8, GRIPAP1, PPP4R3A, CCDC97, OLA1, RNMT, RBM15B, GID8, CFAP100, GGA1,
MTA2, WNK1, SERGEF, APMAP, SNTB2, CREBBP, RMI2, NDST1, NOTCH1, CKAP2, AHCY, MACO1, SECISBP2, NCOR2, WIZ, CAV2, CCT6A, UBAP2, TLE1, ARID3A, FBXO22, C9orf40, CDK1, PRKCSH, EXT1,
SYNPO, TGFB1I1, PGPEP1, ESD, EML1, HBS1L, ARPC1B, C22orf39, TMEM263, TSPAN13, PIGH, RIOK2, IBA57

Link: https://depmap.org/portal/cell_line/NCIH1792_LUNG
